Organism: Homo sapiens
Source: Harmonizome dataset HMDB Metabolites of Enzymes
Set type: metabolite
Association: protein-metabolite associations by manual literature curation
Measurement: association by literature curation

Genes (8):
ADH5 ADH1A ADH1B ADH6 ALDH7A1 CHDH ADH1C ADH7

Gene set: Betaine aldehyde
A quaternary ammonium ion that is nitrogen substituted by three methyl groups and a 2-oxoethyl group. It is an intermediate in the metabolism of amino acids like glycine, serine and threonine. (Chemical Entities of Biological Interest Ontology, CHEBI_15710)
Link: http://www.hmdb.ca/metabolites/HMDB01252
